B4GALT2 (Homo sapiens): relations recorded in curated interaction databases

B4GALT2 interacts with AFG2B (BioGRID) [PMID 33961781]; ALDH3B1 (BioGRID) [PMID 33961781]; ANAPC1 (BioGRID) [PMID 33961781]; ANAPC7 (BioGRID) [PMID 33961781]; ANKHD1 (BioGRID) [PMID 33961781]; ARAP3 (BioGRID) [PMID 33961781]; ARHGAP32 (BioGRID) [PMID 33961781]; ASCC3 (BioGRID) [PMID 33961781]; ATP1A1 (IntAct/BioGRID) [PMID 30021884]; BCOR (BioGRID) [PMID 33961781]; CAMK2G (BioGRID) [PMID 33961781]; CCNH (BioGRID) [PMID 33961781]; CCP110 (BioGRID) [PMID 33961781]; CCT2 (BioGRID) [PMID 33961781]; CCT6B (BioGRID) [PMID 33961781]; CEP97 (BioGRID) [PMID 33961781]; CLUH (BioGRID) [PMID 33961781]; DCHS1 (BioGRID) [PMID 33961781]; DNMBP (BioGRID) [PMID 33961781]; DYRK1A (BioGRID) [PMID 33961781]; EIF2A (BioGRID) [PMID 33961781]; EML3 (BioGRID) [PMID 33961781]; EP400 (BioGRID) [PMID 33961781]; ERF (BioGRID) [PMID 33961781]; ESRP2 (BioGRID) [PMID 33961781].
B4GALT2 interacts with ETV3 (BioGRID) [PMID 33961781]; ETV6 (BioGRID) [PMID 33961781]; FAM91A1 (BioGRID) [PMID 33961781]; FAT3 (BioGRID) [PMID 33961781]; FAT4 (BioGRID) [PMID 33961781]; FCSK (BioGRID) [PMID 33961781]; GPR35 (IntAct/BioGRID) [PMID 28298427]; GTF3C2 (BioGRID) [PMID 33961781]; GTF3C3 (BioGRID) [PMID 33961781]; HAUS5 (BioGRID) [PMID 33961781]; HAUS6 (BioGRID) [PMID 33961781]; HDAC3 (BioGRID) [PMID 33961781]; HELZ (BioGRID) [PMID 33961781]; HOOK2 (BioGRID) [PMID 33961781]; HPS3 (BioGRID) [PMID 33961781]; HSPA2 (BioGRID) [PMID 33961781]; HSPA8 (BioGRID) [PMID 33961781]; HSPD1 (BioGRID) [PMID 33961781]; IFT122 (BioGRID) [PMID 33961781]; IFT56 (BioGRID) [PMID 33961781]; IQGAP3 (BioGRID) [PMID 33961781]; IQSEC1 (BioGRID) [PMID 33961781]; LENG9 (BioGRID) [PMID 33961781]; MAGED1 (BioGRID) [PMID 33961781]; MAP7 (BioGRID) [PMID 33961781].
B4GALT2 interacts with MCM3AP (BioGRID) [PMID 33961781]; MEOX2 (BioGRID) [PMID 32296183]; MEX3D (BioGRID) [PMID 33961781]; MISP (BioGRID) [PMID 33961781]; MNAT1 (BioGRID) [PMID 33961781]; MTUS1 (BioGRID) [PMID 33961781]; N4BP2L2 (BioGRID) [PMID 33961781]; NACC2 (BioGRID) [PMID 33961781]; NCOR1 (BioGRID) [PMID 33961781]; NCOR2 (BioGRID) [PMID 33961781]; ODAD2 (BioGRID) [PMID 33961781]; PDCL (BioGRID) [PMID 33961781]; PER1 (BioGRID) [PMID 33961781]; PEX5 (BioGRID) [PMID 33961781]; PEX6 (BioGRID) [PMID 33961781]; PFDN6 (IntAct/BioGRID) [PMID 21988832]; PI4K2B (BioGRID) [PMID 33961781]; PNPLA2 (BioGRID) [PMID 33961781]; POLE (BioGRID) [PMID 33961781]; POM121C (BioGRID) [PMID 33961781]; PPP1R13L (BioGRID) [PMID 33961781]; PRAME (BioGRID) [PMID 33961781]; PSME3IP1 (BioGRID) [PMID 33961781]; QRICH1 (BioGRID) [PMID 33961781]; RCOR1 (BioGRID) [PMID 33961781].
B4GALT2 interacts with RECQL4 (BioGRID) [PMID 33961781]; RGL3 (BioGRID) [PMID 33961781]; RICTOR (BioGRID) [PMID 33961781]; RIN1 (BioGRID) [PMID 33961781]; RIPK1 (BioGRID) [PMID 33961781]; RNF31 (BioGRID) [PMID 33961781]; RPS6KA4 (BioGRID) [PMID 33961781]; RTEL1 (BioGRID) [PMID 33961781]; RTKN (BioGRID) [PMID 33961781]; SBF1 (BioGRID) [PMID 33961781]; SENP5 (BioGRID) [PMID 33961781]; SHKBP1 (BioGRID) [PMID 33961781]; SLFN5 (BioGRID) [PMID 33961781]; SMG8 (BioGRID) [PMID 33961781]; ST14 (BioGRID) [PMID 33961781]; TAB1 (BioGRID) [PMID 33961781]; TAF1 (BioGRID) [PMID 33961781]; TANGO6 (BioGRID) [PMID 33961781]; TCF7L2 (BioGRID) [PMID 33961781]; TCP1 (BioGRID) [PMID 33961781]; TRIM32 (BioGRID) [PMID 33961781]; TRIM4 (BioGRID) [PMID 33961781]; TUBA1A (BioGRID) [PMID 33961781]; TUBA1C (BioGRID) [PMID 33961781]; TUBA4A (BioGRID) [PMID 33961781].
B4GALT2 interacts with TUBB (BioGRID) [PMID 33961781]; TUBB3 (BioGRID) [PMID 33961781]; TUBB4B (BioGRID) [PMID 33961781]; TUBB8 (BioGRID) [PMID 33961781]; TUBGCP6 (BioGRID) [PMID 33961781]; USP19 (BioGRID) [PMID 33961781]; USP34 (BioGRID) [PMID 33961781]; VPS16 (BioGRID) [PMID 33961781]; VPS18 (BioGRID) [PMID 33961781]; WDR11 (BioGRID) [PMID 33961781]; WDR55 (BioGRID) [PMID 33961781]; WDR6 (BioGRID) [PMID 33961781]; WDR74 (BioGRID) [PMID 33961781]; ZNF318 (BioGRID) [PMID 33961781]; ZNF507 (BioGRID) [PMID 33961781]; ZNFX1 (BioGRID) [PMID 33961781]; ZNG1A (BioGRID) [PMID 33961781]; ZSWIM8 (BioGRID) [PMID 33961781].